Gene list: PMC4619688-pone.0140684.s004.xlsx-Sheet6-AA Change TEAD1
Species: Homo sapiens
Database: Enrichr library Rummagene transcription factors
Study: PMC4619688
Set type: gene sets mined from supplementary tables of open-access papers
Resource: https://rummagene.com/

Genes (446):
CACNA2D4, PEX16, NUB1, XYLT1, SLC24A1, FSCN2, SAG, COL9A3, CA4, OPN1MW, CNNM4, KRT12, SALL4, SPG11, CX3CR1, TLR4, POMGNT1, FOXE3, TMEM237, EPG5, ADGRV1, KCNQ1, CRYBA4, PLA2G5, INPP5E,
TDRD7, SREBF2, BCOR, PRPF8, GRM6, COL18A1, ALMS1, IMPDH1, GRN, SELENON, FAM161A, ENPP1, TEAD1, GJB1, RBBP8, NPHP4, ABCB6, CNGA3, KRT6B, DHDDS, VPS13B, ALDH3A2, NHS, RPGRIP1, NAT2,
SLC33A1, TGFBI, CNGB3, RPGRIP1L, IDH2, BFSP1, PROC, POMT2, PANK2, KRT6C, PXDN, ESR1, CFH, ATP1A2, BAP1, RECQL4, NR2E3, MTHFR, ATP1B4, CTNND2, ABCA3, NAT8B, MYH14, CHRFAM7A, SQSTM1,
PNPLA6, SLC38A1, BBS9, NAT8, GUCA1B, GGCX, MAP7D3, MLC1, TAF15, MAPT, NPHP1, WDR36, TUBGCP6, TOPORS, GSN, SIX6, SLC45A1, ATN1, RAB3GAP1, XRCC1, COL8A2, ZFYVE27, CCDC28B, CTSD, CRB1,
RGR, CFHR4, FLNC, TSEN34, SEC23A, GJA3, LCT, OCA2, SNIP1, TBP, DMD, WHR1, BBS10, CYP4V2, PRPF3, ACADS, TRPM1, HMX1, DHCR7, FTL, VSX1, SPG7, PIP5K1C, MFRP, PCARE,
CDKN2A, WFS1, C2, FYCO1, CDH23, AIRE, MTTP, CTNS, SIL1, TFAP2A, MYO7A, IMPG1, PON1, PLA2G6, BFSP2, BBS12, MVK, MCOLN1, USH1C, ZSWIM4, PEX6, APOA1, HSPA5, KLHL7, ACE,
ITGA7, ASAH1, CFB, OAT, SLC4A11, MITF, HADHA, CTDP1, GNAT2, NEFH, BBS2, NAT1, CHM, CACNA1F, PIKFYVE, PRPH2, NR4A3, JAG1, PROM1, GSTM5, TIMP3, RPE65, PEX10, ALOXE3, VEGFA,
FKTN, MERTK, INF2, CDKN2B, MMP9, TCF7L2, SIGMAR1, PON3, KRT6A, ERBB4, KCNV2, CRYGB, ERCC2, TULP1, FOXL2, FKRP, COMT, IMPG2, LAMP2, KCNQ2, CERKL, POMT1, RAX, CHRDL1, NDUFV2,
MMP1, CFHR1, ANG, CACNA1A, COL11A1, CRYGD, RP1, LTBP2, NINL, ABCC6, CDH15, HYCC1, WHRN, PDE6C, PFN1, PITPNM3, DOK7, GDF6, RIMS1, MFSD6L, FANCA, FUS, SDCCAG8, PEX14, OPN1MW3,
CTSA, CHMP2B, OPTN, PAX2, ADAM9, SIX3, SEMA4A, TACSTD2, LRP6, PLEKHA1, HTRA1, RGS9BP, PHYH, TMEM67, MATR3, ROM1, FGD4, ALOX12B, LAMA2, GJA8, RBP4, CLN3, ZFYVE26, VCAN, TREX1,
WRN, MAN1B1, CLRN1, ZNF644, PRSS56, GABRD, AGPS, PRODH, SLC19A2, TRPV4, LMX1B, LRP5, KRT16, NAA16, CNGA1, NPHP3, HTT, COL9A1, FLVCR1, EFEMP1, MYOC, SIX5, CASR, BBS1, AIFM1,
SMOC1, ABCA4, CSN3, HPS3, CEP290, SLC16A12, CNBP, TRPM7, CHMP4BP1, MAK, MIPEP, ALPK3, GFER, B3GLCT, ARHGEF10, RP9, AIPL1, CDHR1, CHRNA7, ATXN2, BRCA2, FGFR2, KLHL41, DBH, GKN1,
MYH9, CDH3, PDZD7, PDE6H, PLEC, ADAMTS10, CRX, PITX3, TGM1, FSCN1, PDE6B, DMPK, TUBB3, CC2D2A, COL6A2, TSPAN12, FOXC1, MKKS, GNAT1, LDB3, BMP4, OPA1, TP63, CST3, SOD2,
ADAMTSL4, AHI1, COL7A1, GAD1, ELOVL4, FBN1, MYBPC3, SNRNP200, RDH12, KLHL40, GPR179, ALS2, SPATA7, ATXN7, ERCC6, APOE, EYA1, ACADSB, BBS4, CABP4, SCP2, ATM, LCAT, ATP11C, LOXHD1,
GJB2, RYR1, GDF3, FIG4, SRD5A3, EVC, CRYBB3, RAB3GAP2, MBTPS2, ATXN1, RDH5, GRK1, WT1, COL4A3, GUCY2D, GSTM1, INVS, IGHMBP2, OPN1LW, SYNE1, XYLT2, PNKP, PEX2, STRA6, LCA5,
GLI2, CHRNA5, OPN1MW2, OPA3, CRYBB2, HARS1, EPHA2, CFHR3, PRKRA, PDE6A, WDPCP, BCL10, ALDH18A1, CBS, MAN2B1, HMCN1, MAGI1, PCDH15, WDR19, LRSAM1, SLC7A14, BEST1, TBC1D24, GAA, PEX1,
FGFR3, RBP3, CACNA1H, VLDLR, GCNT2, CHMP4B, SLC25A15, COL2A1, SETX, COL4A1, COA8, CNGB1, FTO, KCNJ13, CRYBA1, RP1L1, CFHR2, ADAMTS18, TMEM216, NOTCH3, CYP1B1, FBLN5, UNC13A, TCF4, GNPAT,
TRIM32, FRMD7, MYH2, PMPCA, HPS1, KIF21A, ARID1A, USH2A, SLC2A1, DOCK6, IQCB1, NECTIN3, MC1R, LARGE1, CAPN15, CRYAA, RLBP1, LRP2, RPGR, SLC26A1, POU3F4
